nucleic acid binding
Bos taurus, Gene Ontology annotations

Binding to a nucleic acid.

Identifier: GO:0003676
Parent terms: is a binding
Child terms with annotated genes: transcription regulatory region nucleic acid binding (902); DNA binding (1802); RNA binding (980); DNA/RNA hybrid binding (3); annealing activity (8)
Aspect: molecular function
Further genes annotated only to more specific terms: 2269
Evidence codes: EXP inferred from experiment; IBA biological aspect of ancestor; IEA electronic annotation; ISS sequence or structural similarity

Genes annotated directly (6):
- G3X6E4: enables, IEA; IBA
- HMGN2 (high mobility group nucleosomal binding domain 2): enables, EXP PMID:565710
- YBX2 (Y-box binding protein 2): enables, IEA; IBA
- SPRN (shadow of prion protein): enables, IBA
- SAMHD1 (SAM and HD domain containing deoxynucleoside triphosphate triphosphohydrolase 1): enables, ISS
- YBX1 (Y-box binding protein 1): enables, IEA; IBA

Genes annotated directly: enables, IEA (587):
A0A3Q1LQK3 A0A3Q1LTK1 A0A3Q1M2Z2 A0A3Q1M3F3 A0A3Q1M5G4 A0A3Q1M9V7 A0A3Q1MD54 A0A3Q1MGF7 A0A3Q1MGV5 A0AAA9SK06 A0AAA9T1L2 A0AAA9T436 A0AAA9TEU1 A0AAA9TSS4 A0AAA9TXY5 A0ABI0P5H1 A0ABI0P7K4 A1CF AARS1 AARS2 AARSD1 ABT1 ACIN1 AEN AGGF1
AGO1 AGO2 AGO3 AGO4 AKAP1 AKAP17A AKAP17B ALKBH8 ALYREF ANG ANG2 ANKHD1 ANKRD17 ARHGEF40 ASCC1 ASCC3 BICC1 BLM BOLL BRAP BRB BRIP1 C19H17orf113 CARHSP1 CELF1
CELF3 CELF4 CELF5 CELF6 CENPB CENPBD1 CENPBD2 CHERP CIRBP CIZ1 CMTR1 CNBP CNOT4 CNOT7 CNOT8 CPEB1 CPEB2 CPEB3 CPEB4 CPSF1 CPSF4 CPSF6 CPSF7 CSDC2 CSDE1
CSTF2 CSTF2T DARS1 DARS2 DAZAP1 DAZL DBF4 DBF4B DDB1 DDX1 DDX10 DDX11 DDX17 DDX18 DDX19A DDX19B DDX20 DDX21 DDX23 DDX24 DDX25 DDX27 DDX31 DDX39A DDX39B
DDX3Y DDX4 DDX41 DDX42 DDX43 DDX46 DDX47 DDX49 DDX5 DDX50 DDX51 DDX52 DDX53 DDX54 DDX55 DDX56 DDX59 DDX6 DHX15 DHX16 DHX29 DHX30 DHX33 DHX34 DHX36
DHX37 DHX38 DHX40 DHX57 DHX8 DHX9 DICER1 DNAJC17 DNAJC21 DND1 E1BCL3 E1BIM7 E1BK78 EEF1AKMT1 EIF2S1 EIF3B EIF3G EIF4A1 EIF4A2 EIF4A3 EIF4B EIF4H ELAVL1 ELAVL2 ELAVL3
ELAVL4 ENDOD1 ENDOG ENOX1 ENOX2 ENPP1 ENPP2 ENPP3 ERCC2 ERI1 ERI2 ERI3 ESRP1 ESRP2 EWSR1 EXD1 EXD2 EXD3 EXOG EXOSC1 EXOSC10 F1N235 F1N7K4 FANCM FMR1
FUBP1 FUBP3 FUS FXR1 FXR2 G3BP1 G3BP2 G3N2I6 G5E5I0 GIN1 GPANK1 GPATCH1 GPATCH11 GPATCH2 GPATCH3 GPATCH4 GPATCH8 GPKOW GRSF1 GTF3A HDLBP HELQ HEMK1 HEMK2 HFM1
HIVEP1 HLTF HNRNPA1 HNRNPA2B1 HNRNPA3 HNRNPAB HNRNPC HNRNPD HNRNPDL HNRNPF HNRNPH1 HNRNPH2 HNRNPH3 HNRNPK HNRNPL HNRNPLL HNRNPM HNRNPR HTATSF1 IGF2BP1 IGF2BP2 IGF2BP3 IGHMBP2 ISG20 ISG20L2
JRK JRKL KARS1 KDM5B KHDRBS1 KHDRBS2 KHDRBS3 KHSRP KRABD2 KRR1 LARP4 LARP4B LARP6 LARP7 LEMD3 LIN28A LIN28B LOC100139345 LOC100848353 LOC101902808 LOC101903900 LOC101904435 LOC101906318 LOC101908792 LOC112443416
LOC112443502 LOC112445002 LOC112446470 LOC112448555 LOC132342969 LOC132343974 LOC132344535 LOC132344734 LOC280930 LOC282340 LOC508834 LOC521086 LOC534630 LOC534913 LOC538435 LOC540405 LOC614922 LOC615581 LOC781499 LOC783267 LOC784438 LOC785244 LOC785761 LOC785868 LOC787812
LOC788414 MARF1 MATR3 MCM3AP METTL4 METTL5 MEX3A MEX3B MEX3C MEX3D MSI1 MSI2 MTERF2 MTERF3 MTERF4 MTHFSD MTREX MYEF2 NARS1 NCBP2 NEIL1 NEIL2 NEIL3 NELFE NFX1
NIFK NKRF NOL8 NONO NOVA1 NOVA2 NPM1 NR0B1 NUCLEOLIN NUP35 NXF1 NXF2 NXF3 NYNRIN PABPC1 PABPC1L PABPC4 PABPC4L PABPC5 PABPN1 PABPN1L PAN2 PARN PARP14 PCBP1
PCBP2 PCBP3 PCBP4 PDCD11 PEG10 PINX1 PIWIL1 PIWIL2 PIWIL3 PIWIL4 PNLDC1 PNO1 PNPT1 POGK POGZ POLA1 POLD1 POLDIP3 POLE POLN POLQ POLR1H POLR2A POLR2G POLR2I
POLR3K POP7 PPARG PPARGC1A PPARGC1B PPIE PPIL4 PPRC1 PSPC1 PTBP1 PTBP2 PTBP3 PUF60 QKI R3HCC1 R3HDM1 R3HDM2 R3HDM4 RALY RALYL RAVER1 RAVER2 RBBP6 RBFOX1 RBFOX2
RBFOX3 RBM10 RBM11 RBM12 RBM12B RBM14 RBM15 RBM15B RBM17 RBM18 RBM19 RBM20 RBM22 RBM23 RBM24 RBM25 RBM26 RBM27 RBM28 RBM3 RBM33 RBM34 RBM38 RBM39 RBM4
RBM41 RBM42 RBM43 RBM44 RBM45 RBM46 RBM47 RBM48 RBM4B RBM5 RBM6 RBM7 RBM8A RBMS1 RBMS2 RBMS3 RBMX RBMX2 RBMXL2 RBPMS RCAN1 RCAN2 RCAN3 RDM1 RECQL
RECQL4 RECQL5 REV3L REXO1 REXO2 REXO4 REXO5 RIGI RNASE10 RNASE11 RNASE12 RNASE13 RNASE2 RNASE4 RNASE6 RNASEH1 RNASEH2A RNPC3 RNPS1 RPA1 RPA2 RPP25 RPP25L RPS18 RRP7
RTEL1 SAFB SAFB2 SART3 SCAF4 SCAF8 SCAPER SETD1A SETD1B SF1 SF3A2 SF3A3 SF3B3 SF3B4 SF3B6 SFPQ SKIC2 SLIRP SLTM SND1 SNRNP200 SNRNP35 SNRNP70 SNRPA SNRPB2
SNRPC SON SPAG7 SPEN SRBD1 SREK1 SREK1IP1 SRRT SRSF1 SRSF10 SRSF11 SRSF12 SRSF2 SRSF3 SRSF4 SRSF5 SRSF6 SRSF7 SRSF9 SSB SUGP1 SUGP2 SUPT6H SYNCRIP SYNJ1
SYNJ2 TAF15 TARDBP TBK1 TCEA1 TCEA2 TCEA3 TDRD10 TDRD12 TDRD9 TDRKH TEFM TFIP11 TIA1 TIAL1 TIGD2 TIGD3 TIGD4 TIGD5 TMEM63A TNFRSF6B TNRC6A TNRC6B TNRC6C TOE1
TRA2A TRA2B TREX1 TRMT11 TRMT2A TRNAU1AP TSEN15 TSEN34 TSN TTC14 TUT1 TUT4 TUT7 U2AF1 U2AF1L4 U2AF2 U2SURP UHMK1 UPF3A UPF3B WBP4 WRN XRN1 XRN2 YBX3
YTHDC2 ZCCHC10 ZCCHC12 ZCCHC13 ZCCHC14 ZCCHC17 ZCCHC2 ZCCHC24 ZCCHC3 ZCCHC4 ZCCHC7 ZCCHC8 ZCCHC9 ZCRB1 ZFHX2 ZFHX3 ZFHX4 ZFR ZFR2 ZGPAT ZMAT1 ZMAT2 ZMAT3 ZMAT4 ZNF318
ZNF346 ZNF385A ZNF385B ZNF385D ZNF407 ZNF622 ZNF638 ZNF697 ZNF830 ZRANB3 ZRSR2 ZRSR2Y
